Mitochondrial pathway of apoptosis: BH3-only Bcl-2 family
Homo sapiens, Enrichr library BioPlanet 2019

Set type: genes taking part in a curated pathway
Resource: https://tripod.nih.gov/bioplanet/

Genes (97):
ABL1, ADORA2B, AKT1, AKT2, AKT3, ARHGAP24, BAD, BBC3, BCL2L11, BHRF1, BID, BIK, BMF, BNIP3, BNIP3L, C1QBP, CAPN1, CAPN10, CAPN11, CAPN12, CAPN13, CAPN14, CAPN2, CAPN3, CAPN5,
CAPN6, CAPN7, CAPN8, CAPN9, CAPNS1, CAPNS2, CASP2, CASP8, CD47, CDK1, CSNK2A1, CSNK2A2, CSNK2B, CTSA, CTSB, CTSC, CTSD, CTSE, CTSF, CTSG, CTSH, CTSK, CTSO, CTSS, CTSW,
CTSZ, DYNLL1, E2F1, EGR2, FOXO3, GZMB, HIF1A, HRK, JUN, KCNIP3, MAPK10, MAPK8, MAPK9, MOAP1, NMT1, NOXA1, OFC1, PAK1, PIM2, PPP1CA, PPP2CA, PPP2R2B, PPP3CA, PPP3R1, PRKACA,
PRKACB, PRKACG, PRKCA, PRKCB, PRKCD, PRKCE, PRKCG, PRKCH, PRKCI, PRKCQ, PRKCZ, RAD9A, RAD9B, RPS6KA3, RPS6KB2, SPHK2, STARD13, STEAP3, VDAC1, VDAC2, VDAC3, YWHAQ
